Organism: Escherichia coli K-12
Source: Gene Ontology annotations
Aspect: biological process
Evidence codes: IBA biological aspect of ancestor

Genes annotated directly (1):
- mazG (nucleoside triphosphate pyrophosphohydrolase): involved in, IBA

GO term: dTTP catabolic process
The chemical reactions and pathways resulting in the breakdown of dTTP, deoxyribosylthymine triphosphate.
Identifier: GO:0046076
Synonyms: dTTP breakdown; dTTP catabolism; dTTP degradation
Parent terms: is a deoxyribonucleoside triphosphate catabolic process; is a pyrimidine deoxyribonucleoside triphosphate catabolic process; is a pyrimidine deoxyribonucleotide catabolic process; is a dTTP metabolic process
